# absent cerebellum

Organism: Mus musculus (genes given as human orthologs)
Source: Harmonizome dataset MPO Gene-Phenotype Associations
Set type: phenotype
Association: gene-phenotype associations from phenotyping studies of knockout mice
Measurement: association by various assays depending on phenotype

missing the part of the metencephalon that lies in the posterior cranial fossa dorsal to the pons and medulla that is concerned with the coordination of movement (Mammalian Phenotype Ontology, MP_0000850)

Genes (11):
- PTF1A (pancreas associated transcription factor 1a)
- PAX2 (paired box 2)
- SP8 (Sp8 transcription factor)
- EN1 (engrailed homeobox 1)
- LMX1B (LIM homeobox transcription factor 1 beta)
- ZIC3 (Zic family zinc finger 3)
- GBX2 (gastrulation brain homeobox 2)
- PHGDH (phosphoglycerate dehydrogenase)
- ZNF423 (zinc finger protein 423)
- FGF8 (fibroblast growth factor 8)
- WNT1 (Wnt family member 1)

Link: http://www.informatics.jax.org/searches/Phat.cgi?id=MP:0000850
